Structure: larval posterior inferior protocerebrum
Species: Drosophila melanogaster
Database: Alliance of Genome Resources curated wild-type expression
Description: Compartment of the larval inferior protocerebrum found posterior medial to the larval superior clamp (medial inferior protocerebrum) (Hartenstein et al., 2015). The adult central complex arises from secondary axonal tracts of several lineages that invade this region and displace it during pupal development (Pereanu et al., 2010). A small region at its posterior edge remains and gives rise to the adult inferior clamp (posterior inferior protocerebrum) (Pereanu et al., 2010).
Identifier: FBbt:00007070
Synonyms: centro-posterior medial synaptic neuropil domain; centroposterior medial compartment; CPM; embryonic/larval posterior inferior protocerebrum; larval IPp
Parent terms: is a synaptic neuropil domain; part of larval inferior protocerebrum
Child terms with annotated genes: embryonic/larval fan-shaped body - primordial (1)

Genes expressed here (1):
- mir-124 (mir-124 stem loop): (larval stage, in situ reporter) PMID:22347817

Further genes annotated to more specific terms (1):
pnt
